Organism: Homo sapiens
Source: Harmonizome dataset TargetScan Predicted Conserved microRNA Targets
Set type: microRNA
Association: target gene-microRNA associations predicted using conserved miRNA seed sequences
Measurement: association by computational motif search

Genes (311):
DMXL1, ELF2, LYPLA1, RBM27, SCIMP, MBNL1, WWP2, ELF5, FBXW7, CHMP7, CLCN5, SNX13, BTRC, SNX16, ARK2C, GFRAL, GATM, MTPN, SLC35B3, ORC4, ZCCHC9, LUZP6, IL12B, RYBP, LCLAT1,
PLEKHG7, LUC7L2, SIPA1L1, HSPE1-MOB4, WEE1, MOB4, TMEM167A, RBMS1, OS9, CLYBL, B4GALT5, ARMC8, IER3IP1, RASSF8, PPP2CA, PI15, GNG12, ATG4A, VLDLR, ULK2, SYNE2, KLHDC10, ARL4A, MICAL3, NAV1,
SLU7, PPP2R2C, STXBP5L, OSBPL9, LGALSL, CDC25A, LIN7C, SLC2A4RG, GLS, DDX3X, SETD7, PPIL1, SREBF1, ARL4C, CADM2, FAT3, PPP2R5E, NUMB, FOXO1, DOK6, KANK2, RBM39, RAB5B, CDK13, CELF2,
TRPS1, NR2C2, CRK, SEZ6, CCNA2, MBD4, HBEGF, NSD2, EAF1, SYNCRIP, RBM24, AHSA2P, ADCYAP1, MTAP, DACH1, SORCS1, PHACTR4, KCNA4, EFR3A, FLRT3, ENPP6, NFIA, CORO1C, RPS6KA3, RMND1,
MAP7D3, ZBTB18, SDK1, TSC22D2, DSEL, SNX19, FAM20B, ZNRF1, BICRAL, CLASP1, SCML1, ELOVL7, FOXJ3, PPARD, TSC1, MAPK1IP1L, ASH1L, PRSS23, NDN, TBXT, PGGT1B, ANXA7, RIMS1, CRLF3, GXYLT1,
NPAS3, ISL1, FBXW2, EIF2S1, FZD5, ZBTB44, ELMOD2, TOB2, MFAP3L, FGF7, CGNL1, ZC3H4, SKIDA1, KIAA1549, SLAIN2, TMEM98, MINDY2, UBR1, CENPP, CD2AP, SREK1, LEF1, RHOQ, NFIB, XPR1,
CHD5, TRHDE, RECK, LMO3, ZC3H6, INTS6L, BAGE3, SALL4, BAGE2, DAZAP1, TMX4, DPH6, EFNA2, FCHSD2, SLK, MECOM, EYA2, EYA3, PIGR, HEPACAM, TENM2, SATB1, EGR3, RNF207, PARD3,
RAPH1, ROBO1, LAMTOR3, SEMA3D, TLK1, ABHD13, OTP, TPCN1, PPM1K, GBA2, BACH2, SLC41A1, RALGAPB, S100PBP, SIX3, PDGFRA, SLC31A1, CUX1, OTX2, MRTFA, TGFBR2, CC2D1A, MCF2L2, TNPO3, PNRC1,
TRIQK, ATF7, MTUS2, HMGA2, ATP6V1A, NPAS2, RTL9, BAGE5, PEDS1-UBE2V1, ZDHHC3, BAGE4, EYA1, SYT5, UBE2V1, HOXA1, KCNH8, NDRG4, C1orf21, SMPD3, CACNB3, CYRIA, TCF12, GLCE, SCML2, CECR2,
FURIN, YWHAE, RASSF3, TAB3, ACOX1, RAPGEF5, ZNF609, USP14, AHCYL1, FZD4, ENAH, TSPAN2, BCORL1, YWHAZ, KCTD10, DNAJC6, SPTBN1, MEF2D, RAD23B, UBASH3B, DCBLD2, NCOA1, FRMD4A, TMEM86A, AGPAT3,
SEM1, PPARA, ADGRL1, RAB35, TSHZ2, SERBP1, PAX2, JMY, UBE2H, ARHGEF12, SGMS2, HOXC11, NEUROD2, PHF19, SCARB2, BEND3, KPNA4, SH3PXD2A, MTMR3, GATA2, FBXO41, AKAP13, WNT5A, CPLX2, GSE1,
ZNF529, ONECUT2, FAM199X, LSAMP, THRB, TTBK1, SMAD4, RBMS3, ZNF148, PDE4D, PRDM16, LPGAT1, TACC1, DNAL1, TMEM245, DLG2, HYCC2, ZCCHC14, SCAI, IGF1, DCP2, GSK3B, DCAF10, SLC36A1, REST,
PITPNM2, NR5A2, ANKRD52, ABHD2, DCP1A, TET3, IKZF2, CHIC1, SDC3, ABL2, BTBD7

Set: hsa-miR-4445
Link: http://www.targetscan.org/cgi-bin/targetscan/vert_70/targetscan.cgi?mirg=hsa-miR-4445
